Curated Gene Ontology annotations of one organism
Evidence codes: EXP inferred from experiment

polyphosphate kinase activity (molecular function, GO:0008976)
- K649_10090 (AMP/ADP-polyphosphate phosphotransferase): enables, EXP PMID:24532069

Organism: Meiothermus ruber DSM 1279
